Organism: Homo sapiens
Source: Rat Genome Database disease ontology annotations
Evidence codes: IAGP association of genotype and phenotype

Genes annotated directly (1):
- SRPK3 (SRSF protein kinase 3): IAGP from ClinVar; IAGP from OMIM; IAGP from ClinVar PMID:25741868

Disease: Non-syndromic X-linked intellectual developmental disorder 114
A disease characterized by impaired intellectual development, agenesis of the corpus callosum, abnormal eye movement, and ataxia. Caused by hemizygous mutation in the SRPK3 gene on chromosome Xq28.
Identifier: DOID:9009260
Synonyms: Intellectual developmental disorder, X-linked 114; XLID114
Parent terms: is a non-syndromic X-linked intellectual disability
